microRNA set: glycine metabolic process (GO:0006544)
Species: Homo sapiens
Database: miEAA, GO Annotations indirect mature

microRNAs (149):
- hsa-let-7a-5p
- hsa-let-7c-3p
- hsa-miR-101-3p
- hsa-miR-122-3p
- hsa-miR-1234-3p
- hsa-miR-124-3p
- hsa-miR-125b-5p
- hsa-miR-1281
- hsa-miR-1292-3p
- hsa-miR-1304-3p
- hsa-miR-1304-5p
- hsa-miR-1307-3p
- hsa-miR-134-3p
- hsa-miR-142-5p
- hsa-miR-1539
- hsa-miR-1827
- hsa-miR-186-5p
- hsa-miR-1910-3p
- hsa-miR-1914-3p
- hsa-miR-193b-3p
- hsa-miR-1976
- hsa-miR-203a-5p
- hsa-miR-20b-3p
- hsa-miR-218-5p
- hsa-miR-219a-5p
- hsa-miR-224-3p
- hsa-miR-2467-3p
- hsa-miR-2861
- hsa-miR-3133
- hsa-miR-3136-3p
- hsa-miR-3174
- hsa-miR-3177-5p
- hsa-miR-3184-5p
- hsa-miR-3193
- hsa-miR-32-3p
- hsa-miR-335-3p
- hsa-miR-335-5p
- hsa-miR-340-5p
- hsa-miR-34a-5p
- hsa-miR-34b-3p
- hsa-miR-34c-5p
- hsa-miR-3612
- hsa-miR-3613-3p
- hsa-miR-3614-5p
- hsa-miR-371a-5p
- hsa-miR-371b-5p
- hsa-miR-372-5p
- hsa-miR-373-5p
- hsa-miR-3929
- hsa-miR-423-3p
- hsa-miR-423-5p
- hsa-miR-4257
- hsa-miR-4265
- hsa-miR-4271
- hsa-miR-4278
- hsa-miR-4282
- hsa-miR-4284
- hsa-miR-4296
- hsa-miR-4302
- hsa-miR-4311
- hsa-miR-4322
- hsa-miR-4428
- hsa-miR-4445-5p
- hsa-miR-4477a
- hsa-miR-4478
- hsa-miR-4485-5p
- hsa-miR-449a
- hsa-miR-449b-5p
- hsa-miR-4533
- hsa-miR-4537
- hsa-miR-4638-5p
- hsa-miR-4641
- hsa-miR-4649-3p
- hsa-miR-4662a-3p
- hsa-miR-4695-5p
- hsa-miR-4716-3p
- hsa-miR-4722-5p
- hsa-miR-4725-3p
- hsa-miR-4726-3p
- hsa-miR-4747-5p
- hsa-miR-4763-5p
- hsa-miR-4768-3p
- hsa-miR-4772-3p
- hsa-miR-4778-5p
- hsa-miR-4782-3p
- hsa-miR-485-5p
- hsa-miR-486-3p
- hsa-miR-492
- hsa-miR-498-5p
- hsa-miR-508-3p
- hsa-miR-5192
- hsa-miR-5194
- hsa-miR-5196-5p
- hsa-miR-522-3p
- hsa-miR-548a-3p
- hsa-miR-548ar-3p
- hsa-miR-548az-3p
- hsa-miR-548c-3p
- hsa-miR-548e-3p
- hsa-miR-548f-3p
- hsa-miR-548g-3p
- hsa-miR-550b-3p
- hsa-miR-5590-3p
- hsa-miR-5693
- hsa-miR-5696
- hsa-miR-579-3p
- hsa-miR-582-5p
- hsa-miR-615-3p
- hsa-miR-616-5p
- hsa-miR-625-5p
- hsa-miR-627-5p
- hsa-miR-636
- hsa-miR-6499-3p
- hsa-miR-650
- hsa-miR-6500-3p
- hsa-miR-6511a-5p
- hsa-miR-655-5p
- hsa-miR-660-3p
- hsa-miR-664b-3p
- hsa-miR-665
- hsa-miR-6732-5p
- hsa-miR-6734-5p
- hsa-miR-6735-3p
- hsa-miR-6738-5p
- hsa-miR-6741-3p
- hsa-miR-6746-5p
- hsa-miR-6766-3p
- hsa-miR-6771-5p
- hsa-miR-6780b-5p
- hsa-miR-6791-3p
- hsa-miR-6794-5p
- hsa-miR-6805-5p
- hsa-miR-6808-5p
- hsa-miR-6829-3p
- hsa-miR-6840-3p
- hsa-miR-6884-5p
- hsa-miR-6890-3p
- hsa-miR-6893-5p
- hsa-miR-7107-5p
- hsa-miR-7114-5p
- hsa-miR-7155-3p
- hsa-miR-7160-5p
- hsa-miR-8081
- hsa-miR-891a-3p
- hsa-miR-921
- hsa-miR-924
- hsa-miR-92a-3p
- hsa-miR-937-5p
- hsa-miR-940
